# procollagen glucosyltransferase activity

Organism: Caenorhabditis elegans
Source: Gene Ontology annotations
Aspect: molecular function
Evidence codes: EXP inferred from experiment; IEA electronic annotation

Catalysis of the reaction: UDP-glucose + 5-(D-galactosyloxy)-L-lysine-procollagen = UDP + 1,2-D-glucosyl-5-D-(galactosyloxy)-L-lysine-procollagen.

Genes annotated directly (1):
- let-268 (Procollagen-lysine,2-oxoglutarate 5-dioxygenase): enables, EXP PMID:11896059; IEA

Identifier: GO:0033823
Parent terms: is a glucosyltransferase activity; is a catalytic activity, acting on a protein
